Organism: Homo sapiens
Source: ChEA3, ENCODE ChIP-seq library
Content: genes bound by the factor in one ENCODE ChIP-seq experiment

Putative targets (106):
ABCA1 ABCD1 ACSL3 ADM AIFM2 ARFRP1 ART5 ASXL1 BABAM2 BCAP31 BLOC1S1 BRSK2 CCDC60 CDCA7L CDX1 CEP70 CNOT2 CPLX1 CT62 CTDSP1 CTSA CYP26A1 DENND4B DHX32 DNAJB5
DOT1L DUSP4 EARS2 FASN FNDC5 FXR1 GABRB2 GGA1 GLI1 GPC6 IER3 KAT6B KCNB1 KCNJ4 KMT5A LAMP1 LINC00273 LPCAT3 LRRC37A3 MADCAM1 MBD2 MDM2 MEF2B MEIG1 MEX3A
MIR3648-1 MIR3654 MIR4708 MIR663A MIR663B MTRF1L MYF6 MYLIP NEAT1 NEURL2 NFIC NR2C1 NTMT2 NUDT15 OLMALINC OTP OTUD7B P2RY11 PCOLCE PDE12 PDZD7 PNISR RARB RB1CC1 RBKS
REC8 RIPOR3 RPS8 RUNX1T1 SFXN3 SH2B1 SKIL SMARCD2 SNORA37 SNORD1C SNORD46 SNORD55 SNX16 SOCS2 SREBF1 STAT3 STRA8 TAOK3 TCF7 TMEM135 TP53INP2 UBFD1 WDFY2 YIF1B YTHDF2
ZGPAT ZNF3 ZNF436 ZNF746 ZNF767P ZSCAN1

Experiment (factor, cell type, genome): RXRA H1HESC HG19
